Terebra anilis: curated Gene Ontology annotations
Source: UniProt-GOA
Evidence codes: ISS sequence or structural similarity

extracellular region (cellular component, GO:0005576)
- P0DN66 (Tereporin-Ca1): located in, ISS

nematocyst (cellular component, GO:0042151)
- P0DN66: located in, ISS
